# mir-451

Organism: Homo sapiens
Source: miEAA, miRBase Family precursor

microRNAs (2):
hsa-mir-451b, hsa-mir-451a
